Transcription factor: ZNF132 (zinc finger protein 132)
Species: Homo sapiens
Database: ChEA3, ARCHS4 co-expression library
Content: the 300 genes whose expression follows the factor's most closely across public RNA-seq samples

Co-expressed genes (300):
PKMP1, E2F3P1, HNRNPA1P50, MYD88, ANAPC1P1, ZNF514, TRAV35, SELL, NMNAT1P1, RPL17P40, ZNF212, FNDC9, SKP1, TRBV7-3, UIMC1, CNTRL, ZCCHC12, DNM1P28, PGBD4, ABHD17AP8, COX19, PAXIP1, SEC23B, TXNRD2, MTND4LP22,
CCR7, TRIM11, KAT14, OR6C75, PDE6C, RNF216, SRP9, ZNF384, RPL17P46, HNRNPA1P73, ABCB10P1, FAM24B, OR7E19P, SNX33P1, BCKDHB, NT5C1B, CPQ, CICP12, IGBP1P4, VPS45, ALG2, TRIM56, PHB1P19, OR52I2, LIG1,
TRAV29DV5, ZNF324, SYNJ2BP, GOLGA8DP, COQ2, SPDYE6, MARCHF6, NOP56P2, ING4, WDR11, RSPRY1, NF2, MTCO3P44, SCML2P2, MTND3P5, RAD18, APMAP, PTGES3L-AARSD1, B3GALNT1P1, PET117, NT5CP1, FAM185A, ZNF436, TTC9, DICER1,
NUTF2P6, OR5G4P, NUTM2D, RMDN1, HNRNPDLP2, RPL17P50, CTBP2P7, SNX17, RSRP1, FARSB, SEPTIN7, GOLGA8VP, HARBI1, CHD9, DIABLO, SMIM11P1, SYNE1, DNAJC4, TBC1D3P3, NFIA, WAC, GOLPH3L, PINX1, DNAH10, MRPS5P4,
XPR1, ZNF420, NUDT3, ORC3, NPAP1P6, GCNA, SAXO2, STX10, TASOR, DRC3, CEP192, NBN, NUTM2E, BTRC, TSEN15, CAPS2, SNRPN, NPAP1, TPST2, DZIP3, NSMAF, B3GALNT2P1, NUTM2B, ZBTB37, SNX1,
SCML4, TSPAN19, ZBBX, LRTOMT, EFHC1, IGFL4, AMBRA1, FOXO3, RALGAPA1P1, TPM4P1, DCDC2B, SETMAR, CFAP70, ANXA7, TP53BP1, HYDIN, FSD1L, ADGB, LCLAT1, RBKS, CDHR3, CCDC146, DOP1A, GIMAP6, CAPSL,
SOX5, CIAPIN1, UPF3AP2, DNAH3, CNOT7, ZNF585A, PRAMEF29P, REV3L, DNAH12, DNAH6, GOLGA8UP, CDH2, ARHGAP25, TTC3, NBEA, FAT4, SPATA18, EFCAB5, CD2BP2, NANOGP2, ZNF300, CFAP65, LBH, LRP1B, FAM216B,
DPYSL2, MINDY4, CLXN, PCGF3, SPAG6, ABT1, IFT38, USP2, XRCC6P3, CFAP43, EFR3B, PTGR3, AKTIP, XKR6, ROBO2, CHRNB1, LRRC23, NBR2, XKRX, PPFIA2, MAPK10, UBXN10, PRELID1, MAGED1, CHST9,
KIDINS220, TUBA1A, HSPD1P10, LCMT1, CIMAP3, ZMYND10, INTS2, CSRNP3, MYT1L, ARL3, CFAP46, LONP2, DNAH9, RPS2P45, COX5A, KANSL1L, SSBP2, SERINC4, APC, UBR3, RIC1, GTF2IRD2B, AVL9, ANKEF1, RANBP17,
FMN2, DELEC1, ALMS1, LRRC37A17P, DNM1P46, FOCAD, SLCO6A1, DNALI1, SGCB, SMG6, PPP2R3A, MAP2, ACAD10, FAM110B, CXXC4, ZFP90, DNAH5, JAG1, ANK2, DNAI1, ODAD2, SYT11, HBS1L, HADHAP1, MPRIPP1,
FANK1, DNAJC11, SPG11, TENM4, CLASP2, CFAP91, FOXP1, FSD2, WNK3, SNX13, ZNF324B, RTL8A, LRRC71, DNAH7, DNAH2, TTC5, M6PR, TRIM2, DNAJC8P1, IFT172, CBX5, COPG2, OXNAD1, RANBP6, OR1E3,
STRBP, THAP12P9, CNOT7P1, CCDC171, FAP, BEND3P3, ZNF812P, RUFY3, TRMT13, ZNF518B, TTC8, TMEM47, ADGRB3, UNC80, BACE1, CAMSAP1, CEP41, CCDC190, ZNF474, NRCAM, SNRPB, VWA3B, ZBED5, ZNF512, KLHL32
